Organism: Xenopus laevis
Source: Gene Ontology annotations
Aspect: biological process
Evidence codes: IDA direct assay; IEA electronic annotation; IGI genetic interaction; IMP mutant phenotype; ISS sequence or structural similarity; TAS traceable author statement

Genes annotated directly (7):
- sox3.S (SRY-box 3 S homeolog): acts upstream of or within, IMP PMID:17950579
- irx1.L (iroquois homeobox 1 L homeolog): acts upstream of or within, IMP PMID:11171338; IMP PMID:11747072
- grem1.L (gremlin 1, DAN family BMP antagonist L homeolog): acts upstream of or within, IDA PMID:9660951
- smurf1.L (SMAD specific E3 ubiquitin protein ligase 1 L homeolog): acts upstream of or within, TAS PMID:10458166
- cer1.S (cerberus 1, DAN family BMP antagonist S homeolog): acts upstream of or within, IDA PMID:10067895; IGI with bmp4.S PMID:12952900
- pou5f3.2.L (POU class 5 homeobox 3, gene 2 L homeolog): acts upstream of or within, IMP PMID:17950579
- nog.L (noggin L homeolog): acts upstream of or within, IDA PMID:8752214; IEA

Genes annotated directly: acts upstream of or within, ISS (4):
- tmem53.S (transmembrane protein 53 S homeolog)
- tmem53.L (transmembrane protein 53 L homeolog)
- irx1.S (iroquois homeobox 1 S homeolog)
- rbpms2.S (RNA binding protein with multiple splicing 2 S homeolog)

Genes annotated directly: acts upstream of or within, IEA (5):
- nog2.L (noggin 2 L homeolog)
- nog4.L (noggin 4 L homeolog)
- nog.S (noggin S homeolog)
- nog2.S (noggin 2 S homeolog)
- nog4.S (noggin 4 S homeolog)

GO term: negative regulation of BMP signaling pathway
Any process that stops, prevents, or reduces the frequency, rate or extent of the BMP signaling pathway.
Identifier: GO:0030514
Synonyms: down regulation of BMP signaling pathway; down-regulation of BMP signaling pathway; downregulation of BMP signaling pathway; negative regulation of BMP signalling pathway; negative regulation of bone morphogenetic protein signaling pathway; negative regulation of bone morphogenetic protein signalling pathway
Parent terms: is a regulation of BMP signaling pathway; is a negative regulation of transmembrane receptor protein serine/threonine kinase signaling pathway; is a negative regulation of cellular response to growth factor stimulus
Regulates: negatively regulates BMP signaling pathway
